Organism: Xenopus tropicalis
Source: Alliance of Genome Resources disease annotations
Evidence codes: IEA electronic annotation

Associated genes (1):
- cd79b (CD79b molecule): marker via orthology, IEA based on CD79B (Hsa)

Disease: splenic marginal zone lymphoma
A marginal zone B-cell lymphocyte located in the spleen comprised of B-cells in place of white pulp.
Identifier: DOID:0050750
Synonyms: splenic lymphoma with villous lymphocytes; splenic marginal zone B-cell lymphoma
Parent terms: is a marginal zone lymphoma; is a bone marrow cancer; is a spleen cancer
